Organism: Xenopus laevis
Source: Alliance of Genome Resources disease annotations
Evidence codes: IEA electronic annotation

Associated genes (2):
- brf1.S (BRF1 general transcription factor IIIB subunit S homeolog): implicated via orthology, IEA based on BRF1 (Hsa)
- brf1.L (BRF1 general transcription factor IIIB subunit L homeolog): implicated via orthology, IEA based on BRF1 (Hsa)

Disease: cerebellofaciodental syndrome
A syndrome that is characterized by delayed development, intellectual disability, abnormal facial and dental findings, and cerebellar hypoplasia and that has material basis in homozygous or compound heterozygous mutation in the BRF1 gene on chromosome 14q32.
Identifier: DOID:0080898
Synonyms: BRF1-RELATED CONDITION; cerebellar-facial-dental syndrome; CFDS
Parent terms: is a autosomal recessive disease; is a cerebellar ataxia; is a intellectual disability; is a tooth disease; is a syndrome; is a Facies; is a Developmental Disabilities
